Organism: Mus musculus
Source: Gene Ontology annotations
Aspect: molecular function
Evidence codes: IDA direct assay; ISO sequence orthology

Genes annotated directly (2):
- Cnp: enables, ISO
- Fkbp1b (FK506 binding protein 1b): enables, ISO

Shown not to apply (1):
- Kcnh1 (potassium voltage-gated channel, subfamily H (eag-related), member 1): enables, IDA PMID:19671703

Further genes annotated to more specific terms (33):
Pde4b, Popdc2, Prkar2a, Cngb1, Popdc3, Popdc1, Prkar1a, Hcn1, Rapgef3, Prkar2b, Cnbd2, Rapgef2, Rapgef4, Pde5a, Cnga3, Rapgefl1, Pde1c, Pde10a, Pde4a, Pde11a, Prkar1b, Cnga1, Slc19a1, Sting1, Pde6g,
Cnga2, Cngb3, Cnga4, Pde6h, Prkg1, Nme3, Pde4d, Pde2a

GO term: cyclic nucleotide binding
Binding to a cyclic nucleotide, a nucleotide in which the phosphate group is in diester linkage to two positions on the sugar residue.
Identifier: GO:0030551
Parent terms: is a nucleotide binding
Child terms with annotated genes: cAMP binding (22); cGMP binding (12); cyclic-di-GMP binding (1); cyclic GMP-AMP binding (2)
